Organism: Danio rerio
Source: Gene Ontology annotations
Aspect: molecular function
Evidence codes: IBA biological aspect of ancestor; IEA electronic annotation

Genes annotated directly (1):
- alkbh8 (alkB homolog 8, tRNA methyltransferase): enables, IEA; IBA

GO term: tRNA (5-carboxymethyluridine(34)-5-O)-methyltransferase activity
Catalysis of the reaction: 5-(carboxymethyl)uridine34 in tRNA + S-adenosyl-L-methionine = 5-(2-methoxy-2-oxoethyl)uridine34 in tRNA + S-adenosyl-L-homocysteine. The methylation occurs on the modified base.
Identifier: GO:0106335
Parent terms: is a tRNA (uridine) methyltransferase activity
